Organism: Gallus gallus
Source: Gene Ontology annotations
Aspect: molecular function
Evidence codes: IBA biological aspect of ancestor; IEA electronic annotation; ISA sequence alignment

Genes annotated directly (6):
- TCIRG1: enables, IBA
- ATP6V0A4: enables, IBA; IEA
- ATP6V0A2: enables, IBA
- ALDOB (aldolase, fructose-bisphosphate B): enables, IEA; ISA PMID:2985560
- PEX26 (peroxisomal biogenesis factor 26): enables, IBA; IEA
- ATP6V0A1: enables, IBA; IEA

Genes annotated directly: enables, IEA (41):
- A0A8V0ZBY8
- A0A8V0ZS28
- ABCA1 (ATP binding cassette subfamily A member 1)
- ANK1 (ankyrin 1)
- AR (androgen receptor)
- ATP1B1
- ATP1B3
- ATP6V1G1
- ATP6V1G3
- BRSK1 (BR serine/threonine kinase 2)
- CAV1 (caveolin 1)
- DNAJB1 (DnaJ heat shock protein family (Hsp40) member B1)
- DNAJC10 (DnaJ heat shock protein family (Hsp40) member C10)
- ESR1 (estrogen receptor 1)
- EZR (ezrin)
- LCK (LCK proto-oncogene, Src family tyrosine kinase)
- LOC107049500 (peroxisomal biogenesis factor 19-like)
- LOC107050103 (E3 ubiquitin-protein ligase synoviolin-like)
- METTL21A (methyltransferase like 21A)
- NCSTN (nicastrin)
- NOP58 (NOP58 ribonucleoprotein)
- NUFIP1 (NUFIP1, FMR1 interacting protein 1)
- PDE4D (phosphodiesterase 4D)
- PGR (progesterone receptor)
- PSEN1 (presenilin 1)
- PTPN3 (protein tyrosine phosphatase, non-receptor type 3)
- RALA (RAS like proto-oncogene A)
- RDX (radixin)
- S100A1 (S100 calcium binding protein A1)
- SLC26A9 (solute carrier family 26 member 9)
- SLC2A13 (solute carrier family 2 member 13)
- SNTA1 (syntrophin alpha 1)
- TAF9 (TATA-box binding protein associated factor 9)
- TMEM106B (transmembrane protein 106B)
- TMTC4 (transmembrane and tetratricopeptide repeat containing 4)
- TOR1AIP1 (torsin A interacting protein 1)
- TOR1AIP2 (torsin 1A interacting protein 2)
- UBXN6 (UBX domain protein 6)
- USP25 (ubiquitin specific peptidase 25)
- WFS1 (wolframin ER transmembrane glycoprotein)
- ZNHIT6 (zinc finger HIT-type containing 6)

GO term: ATPase binding
Binding to an ATPase, any enzyme that catalyzes the hydrolysis of ATP.
Identifier: GO:0051117
Parent terms: is a enzyme binding
